Organism: Homo sapiens
Source: miEAA, NPInter mature

microRNAs (11):
hsa-miR-4296 hsa-miR-3121-3p hsa-miR-371a-3p hsa-miR-4322 hsa-miR-888-3p hsa-miR-31-3p hsa-miR-635 hsa-miR-494-3p hsa-miR-1288-3p hsa-miR-4265 hsa-miR-4261

microRNA set: CCDC25
